Organism: Mus musculus
Source: MSigDB 2026.2.Mm, GO biological process

Members (84):
Cxadr, Scn5a, Bin1, Ank3, Slc8a2, Cav3, Kcnb1, Trpm4, Nalf1, Ctnna3, Mecp2, Atp2a2, Calm1, Ryr2, Dlg1, Dsp, Fgf12, Slc9a1, Unc80, Pkp2, Camk2d, Npy2r, Slc9a3, Kcnj2, Jup,
Kcnq3, Unc79, Akap9, Chrna5, Kcnc4, Casq2, Gba1, Trpc4, Sptbn4, Fmr1, Kcnk15, Flna, Tmem161b, Ank2, Fgf13, Kcne3, Ffar3, Rangrf, Tacr1, Calm3, Kcnk16, Ifng, Cacnb3, Calm2, Hcn1,
Cacna2d1, Cav1, Tbx18, Kcnk3, Tac1, Pawr, Dsg2, Cnr2, Nps, Hnrnpa1, Adra1a, Kcnq2, Scn9a, Rapgef4, Gja5, Kcnc2, Rnf207, Hcn4, Cntnap2, Cacna1c, Chrnb2, Slc4a3, Tnf, Pyy, Cnr1,
Nalcn, Kcnk9, Trpa1, Mtnr1b, Cd36, Dsc2, Kcnip1, Gpr35, Sumo1

Gene list: GOBP_REGULATION_OF_ACTION_POTENTIAL
regulation of action potential
Exact source: GO:0098900
